# negative regulation of keratinocyte proliferation

Organism: Bos taurus
Source: Gene Ontology annotations
Aspect: biological process
Evidence codes: IEA electronic annotation; ISS sequence or structural similarity

Any process that decreases the rate, frequency or extent of keratinocyte proliferation. Keratinocyte proliferation is the multiplication or reproduction of keratinocytes, resulting in the expansion of a cell population.

Genes annotated directly (3):
- SNAI2 (snail family transcriptional repressor 2): involved in, IEA
- MED1 (mediator complex subunit 1): involved in, ISS; IEA
- KLF9 (KLF transcription factor 9): involved in, IEA

Identifier: GO:0010839
Parent terms: is a regulation of keratinocyte proliferation; is a negative regulation of epithelial cell proliferation
Regulates: negatively regulates keratinocyte proliferation
